Organism: Homo sapiens
Source: Gene Ontology annotations
Aspect: molecular function
Evidence codes: IDA direct assay; IEA electronic annotation

Genes annotated directly (2):
- AARS1 (alanyl-tRNA synthetase 1): enables, IDA (has input TEAD1; has input YAP1; part of positive regulation of hippo signaling; occurs in nucleus) PMID:38512451; IDA (has input TP53; part of negative regulation of signal transduction by p53 class mediator) PMID:38653238; IDA PMID:39322678; IEA
- AARS2 (alanyl-tRNA synthetase 2, mitochondrial): enables, IDA (has input CGAS; part of negative regulation of cGAS/STING signaling pathway) PMID:39322678; IEA

GO term: peptide lactyltransferase (ATP-dependent) activity
Catalysis of the reaction: lactate + ATP + L-lysyl-[protein] = N(6)-lactoyl-L-lysyl-[protein]+ AMP + diphosphate. Can also act on free lactate.
Identifier: GO:0141207
Synonyms: peptide lactyltransferase (ATP dependent) activity
Parent terms: is a ligase activity, forming phosphoric ester bonds; is a catalytic activity, acting on a protein
